Term: neural crest
Species: Homo sapiens
Database: TISSUES (Jensen lab), knowledge channel; confidence from 1 to 5
Description: The part of the ectoderm in a vertebrate embryo that lies on either side of the neural tube and develops into the cranial, spinal, and autonomic ganglia.
Identifier: BTO:0001764
Aspect: BrendaTissueOBO

Genes annotated directly (2):
- KCNMA1 (potassium calcium-activated channel subfamily M alpha 1): confidence 4, UniProtKB-RC
- MSX1 (msh homeobox 1): confidence 4, UniProtKB-RC
